Organism: Mus musculus
Source: Gene Ontology annotations
Aspect: molecular function
Evidence codes: IBA biological aspect of ancestor; IDA direct assay; IEA electronic annotation; ISO sequence orthology; ISS sequence or structural similarity

Genes annotated directly (1):
- Mboat4: enables, IDA PMID:22975052; ISS; IBA; ISO; 1 more

GO term: serine O-acyltransferase activity
Catalysis of the reaction: a fatty acyl-CoA + L-seryl-[protein] = CoA + O-fatty acyl-L-seryl-[protein].
Identifier: GO:0016412
Parent terms: is a acyltransferase activity, transferring groups other than amino-acyl groups
